Organism: Sus scrofa
Source: miEAA, miRBase Seed family mature

microRNAs (1):
ssc-miR-361-5p

microRNA set: UAUCAGA
